TG(22:0/22:6(4Z,7Z,10Z,13Z,16Z,19Z)/22:1(13Z))
Homo sapiens, Harmonizome dataset HMDB Metabolites of Enzymes

Link: http://www.hmdb.ca/metabolites/HMDB46964
Set type: metabolite
Association: protein-metabolite associations by manual literature curation
Measurement: association by literature curation

Genes (34):
- MOGAT3 (monoacylglycerol O-acyltransferase 3)
- DGAT2 (diacylglycerol O-acyltransferase 2)
- APOA4 (apolipoprotein A4)
- APOB (apolipoprotein B)
- SLC27A1 (solute carrier family 27 member 1)
- APOA1 (apolipoprotein A1)
- LIPA (lipase A, lysosomal acid type)
- CPT1A (carnitine palmitoyltransferase 1A)
- APOA5 (apolipoprotein A5)
- LIPF (lipase F, gastric type)
- PNPLA3 (patatin like domain 3, 1-acylglycerol-3-phosphate O-acyltransferase)
- LIPG (lipase G, endothelial type)
- CPT1B (carnitine palmitoyltransferase 1B)
- PNLIP (pancreatic lipase)
- CETP (cholesteryl ester transfer protein)
- CES1 (carboxylesterase 1)
- CPT2 (carnitine palmitoyltransferase 2)
- PNLIPRP1 (pancreatic lipase related protein 1)
- MTTP (microsomal triglyceride transfer protein)
- MOGAT2 (monoacylglycerol O-acyltransferase 2)
- LIPC (lipase C, hepatic type)
- PNLIPRP2 (pancreatic lipase related protein 2 (gene/pseudogene))
- CEL (carboxyl ester lipase)
- CD36 (CD36 molecule (CD36 blood group))
- DGAT1 (diacylglycerol O-acyltransferase 1)
- PLB1 (phospholipase B1)
- MGLL (monoglyceride lipase)
- APOC3 (apolipoprotein C3)
- LPL (lipoprotein lipase)
- MOGAT1 (monoacylglycerol O-acyltransferase 1)
- APOE (apolipoprotein E)
- LIPE (lipase E, hormone sensitive type)
- PNPLA4 (patatin like domain 4, phospholipase and triacylglycerol lipase)
- P4HB (prolyl 4-hydroxylase subunit beta)
